# LK-2

Organism: Homo sapiens
Source: Harmonizome dataset COSMIC Cell Line Gene Mutation Profiles
Set type: cell line
Association: gene-cell line associations by mutation of gene in cell line
Measurement: gene mutation by data aggregation

A immortal human cell line cell that has the characteristics: Human lung squamous cell carcinoma cell line.TKG0494 (Deposited from Tohoku Univ.). (Cell Line Ontology, CLO_0050064)

Genes (622):
PDHB EFR3A TCAF1 MAP3K9 IFT74 KLHL4 FGD2 UNC93A ATN1 SGSM1 AMPH SERGEF TRPM1 ASIC2 OR6C65 MUC19 IL1RAPL1 GRIN2C TBC1D15 SCRIB SLC8A3 ZP1 EIF4G3 CDK4 MPEG1
MYH7B RYR2 ARHGEF2 SACK1A LAMB1 ATF7 CUBN COL22A1 VIP CD5L B4GALNT2 KRT3 CALCOCO2 KIF13A USP15 FANCI DDC SMURF2 GC ZNF536 FBXO47 MIER1 CMAHP HOXB1 NOTCH3
KRT32 CACNA2D4 CTNND1 MDN1 BLTP2 STON2 RAPGEF4 SPEN NCKAP1 SH3TC1 SQLE EDNRB ETV1 CFAP44 COL6A5 SCN7A ZFHX2 TNRC6C ELMOD1 TAF5L TTLL2 PKHD1L1 PRPF39 HMGB2 ADORA3
COL2A1 RUNDC1 CLEC16A KLHL12 SYNRG CEP164 GABRA2 LONRF2 COPS6 RHOU GOLGA8H CCDC89 ADGRG7 SEPTIN14 RASAL2 WWOX AFAP1 HLA-DQB1 TTLL7 CCDC39 SMARCC2 LOXL4 KALRN WNT2B DNAH11
ATP10A MEGF11 ABCA12 ARNT MGA PRDM9 GSN NCOA6 SLC26A3 GIT1 PRAG1 CHKB MUC12 IFNA4 MRGPRE NLRP5 GABRG2 COL4A3 PROKR2 PLCB1 KMT2C CSMD3 HSPG2 ESRP2 FAM135B
KHDRBS2 JMJD1C L3MBTL3 CUX1 LRRK1 HECA PCDH10 PVRIG JADE3 F10 SMYD1 ZSCAN5B COL24A1 SLC9A3 SLC25A13 ARSJ OR2T3 COL7A1 SLC49A3 MAT2A ENDOG GRM5 MUC4 AMOT LMAN1L
CDH9 ARFGEF3 CEP170 RAPGEF1 SLCO1B3 COL12A1 DDX60 FTH1 LRRC43 HCAR1 GRM8 ANKRD30B SETD1B AQR PAXIP1 AGBL1 ADAMTS16 OR4D2 DSCAM IRF2BPL KRTAP4-4 TGM1 AFDN METAP2 TNXB
GADD45B ETV6 POU3F2 NCOR1 USH2A VPS11 SEMA5A CLIP4 PKD1L1 CCDC158 CA9 OR9G4 DOCK5 EML1 CACNA1C HGFAC DMXL1 UNC79 NANOG RAET1G SYCP1 BCL10 BPHL TACC2 MSH4
KEL KRT33A TLN2 RAET1L SNX5 BAZ2A NOS1 DMBT1 FLII HOXA1 OR10Z1 OXSR1 CDHR3 UTP3 RBM14 PHACTR2 OR4D5 LNX2 GANAB BCAT1 TAPBP MRO GOLGA8IP DLGAP2 SCN1B
FETUB WDFY4 SYT4 PLA2G4C SGTA NEDD4L USP42 TRA2B NCR1 OR8B12 PRDM11 ACE REXO1 EEF1D SCN2B FCGBP ZNF571 ASH1L CEP126 HSD17B12 PLXNA1 NAV3 TRAK1 ATP8B3 SIPA1
NUFIP1 DGKQ ZBTB10 RANBP2 FFAR3 HECW1 SEMA3D GLYR1 SEMA4D CSDE1 COL6A6 SIGLEC11 SERPINA2 ARMC5 NLRP7 ANKRD53 OR10X1 IKBIP PRR21 MTA2 PSD4 MAPKAPK2 ERCC6 PCDH12 GMEB1
MGAM COCH LAMB4 NUP85 OR52D1 KCNJ4 OR2L2 SHISA3 KRTAP9-1 ZBTB38 RUVBL2 NCKAP1L TRUB2 SHANK2 PDE4B GOLGA3 TTC39A SEC24C RREB1 SEZ6 ABCC1 AKAP6 ZFYVE9 REV3L STARD3
RSPH9 AVPR1B FCRL5 FAM47C KMT2D UBAC2 NOD1 SLC43A3 NEB CCAR1 UBE2Q1 KRT8 GPRIN3 GPX8 IMPA1 GAA NUDT22 TMEM234 BIRC6 MYT1L DNER RNF157 LAMA1 ZMYND15 MLXIP
CELA3A ADH1A FAM90A1 SLC2A1 TTN KCNJ16 LCE2B FAM227A SEC16A NAA11 GABRB3 FNTB ZNF804A TFB2M ZNF391 PSMB7 SENP7 NR4A1 FHIP2A INSYN2A ATCAY TG ADRB1 SORCS1 PADI3
FAM170B NSL1 AGTPBP1 XPNPEP2 PRDM1 PCDHGC3 DIP2A KLHL30 CCDC73 RNF213 PEPD STX18 STMN2 RNF148 PSD2 MYO15A NCOR2 CCDC17 ITGA8 BCL2L11 AFF1 NEBL BPIFC BMS1 LDHAL6B
DNAJA2 PEX7 NAA10 LAMA2 ANGPTL2 IGF2R SPIDR PRKCE MYH11 TP53 PLA2G4D CCHCR1 SIM1 ANO7 LTBP2 HOXA6 NAV1 ELF5 MEI1 PLXNC1 PCDHGA10 PPFIA4 RBM6 GREB1L PCBP4
PKP1 MYO7A ZHX2 DCLK3 SLC29A2 INTS5 PPFIBP1 EMILIN1 DYSF LCE5A TBXAS1 LRRIQ3 ADGRG4 GPS1 CAND1 DMXL2 RGS2 YIF1B TNFRSF17 LRRC30 MTIF2 ISM1 MUC16 GINS4 FTH1P19
PHTF2 SOBP CDKN2A CCDC160 FTSJ3 MROH2B COPS4 ABCC8 POTEJ DAPK1 OBSCN DNAJB12 KDELR1 FRG1 SLC7A8 CPAP ABCC12 HSPA6 ZNF44 CEP290 PHLDB2 SMYD4 SYNE2 SRPRA CACNA1D
CEP112 LRP2 KDM6B USP35 TPTE2 IFNA21 NACA TNN OR8I2 OR6K2 ESRRG EPB41L4A SH3RF2 DYNC1LI2 COQ4 NIPBL GNAI1 LRATD2 COL4A1 VWA3A FLNA RPS6KC1 INVS PTPRD ITM2B
HDAC9 ATP5F1B SNX10 ARHGAP32 NDUFA9 RNFT2 EXD3 TLR4 DNAH5 VPS13C GABRD CTSB GXYLT2 IRX1 CPNE2 SPTA1 PDE1C SLAMF8 STK17B G6PC1 NUP107 MUC17 KIR3DL3 ILF3 FHIP1B
DNTTIP2 PNKD ATP10B MYLK4 BEST1 PRKD3 CYP1A1 MYO18A SGK3 PIP5K1B CCDC61 SLC9C1 PPP1R13L USP33 PDE3A GREM1 MTRF1L GCC1 WDPCP MAST2 RABEPK CTNNBIP1 SMYD3 ARHGEF10 DNAH14
PLSCR4 TMEM107 PRSS27 PTPRC FSIP2 ZNF208 ARHGEF40 UBR1 DCAF4L2 GRIA3 SLC16A6 KCNQ3 VCX3A MUSK LRTM2 NR1D1 HIPK1 PITPNB FDXR CFHR3 IL17RB CLYBL TNKS CHST15 KCNH4
B4GALT1 SCN4A ZACN KCTD7 LONRF3 ATOSA FAM170A MAP2K1 PTAFR NEFM ZFYVE26 CACNA1S MYO1E FADS2 IFNA5 MCM4 FCRL3 SYTL5 SUCLG1 ADAM32 FOXJ3 NFE2L2 ADAD1 TRIM47 IFRD2
HERC1 EBPL KMT2A CSPP1 METTL15 RRP12 SYCP3 FANCA FAM86B1 CCNL1 APC SRSF2 RFWD3 RUSC1 IMPG1 MYH10 BUB1B OR2L8 TK1 PXDNL NOTCH1 PDGFRB BNC2 ATAD2 LPCAT4
ARHGAP26 KLK2 CPA2 LLPH ZNF468 SUPT6H ASTN1 NDST4 B3GALT1 SNN NPM1 FAM181A MIXL1 H1-2 XRN1 WASH3P INKA2 ZNF793 SOAT1 RALYL KRT6B SLC5A9
